# Rho GDP-dissociation inhibitor binding

Organism: Homo sapiens
Source: Gene Ontology annotations
Aspect: molecular function
Evidence codes: IEA electronic annotation; ISS sequence or structural similarity

Binding to a Rho GDP-dissociation inhibitor protein.

Genes annotated directly (3):
- HSP90AA1 (heat shock protein 90 alpha family class A member 1): enables, IEA
- PLXNB3 (plexin B3): enables, IEA
- RAC1 (Rac family small GTPase 1): enables, ISS

Identifier: GO:0051022
Synonyms: Rho GDI binding
Parent terms: is a GDP-dissociation inhibitor binding
